# Fonofos

Organism: Homo sapiens
Source: DSigDB
Evidence: PubChem bioassay activity

Targets (1):
- CYP19A1 (cytochrome P450 family 19 subfamily A member 1)
